k-opioid iModulon
Pseudomonas aeruginosa PAO1, iModulonDB, dataset precise411

Regulator: k-opioid
Function: Nonribosomal peptide synthetase (Pyoveridine)
Category: Biosynthetic Gene Cluster
Overlap with the known regulon: precision 100%, recall 100%
Method: independent component analysis of an RNA expression compendium
Expression variance explained: 0.42%

Member genes:
- PA1211: hypothetical protein [Function unknown]
- PA1212: major facilitator superfamily transporter [Carbohydrate transport and metabolism]
- PA1213: hypothetical protein [Secondary metabolites biosynthesis, transport, and catabolism]
- PA1214: hypothetical protein [Amino acid transport and metabolism]
- PA1215: hypothetical protein [Lipid transport and metabolism]
- PA1216: hypothetical protein [Function unknown]
- PA1217: 2-isopropylmalate synthase [Amino acid transport and metabolism]
- PA1218: hypothetical protein [Secondary metabolites biosynthesis, transport, and catabolism]
- PA1219: hypothetical protein [Secondary metabolites biosynthesis, transport, and catabolism]
- PA1220: hypothetical protein [Secondary metabolites biosynthesis, transport, and catabolism]
- PA1221: hypothetical protein [Secondary metabolites biosynthesis, transport, and catabolism]
